Organism: Xenopus tropicalis
Source: Alliance of Genome Resources disease annotations
Evidence codes: IEA electronic annotation

Associated genes (1):
- gjb2 (gap junction protein beta 2): implicated via orthology, IEA based on GJB6 (Hsa)

Disease: autosomal dominant nonsyndromic deafness 3B
An autosomal dominant nonsyndromic deafness that has material basis in mutation in the GJB6 gene on chromosome 13q12.
Identifier: DOID:0110565
Synonyms: autosomal dominant deafness 3B; AUTOSOMAL DOMINANT NONSYNDROMIC HEARING LOSS 3B; DFNA3B
Parent terms: is a autosomal dominant nonsyndromic deafness
